Gene set: cyld
Species: Homo sapiens
Database: Harmonizome dataset GeneRIF Biological Term Annotations
Description: cylindromatosis (turban tumor syndrome). This gene is encodes a cytoplasmic protein with three cytoskeletal-associated protein-glycine-conserved (CAP-GLY) domains that functions as a deubiquitinating enzyme. Mutations in this gene have been associated with cylindromatosis, multiple familial trichoepithelioma, and Brooke-Spiegler syndrome. Alternate transcriptional splice variants, encoding different isoforms, have been characterized. [provided by RefSeq, Jul 2008] (NCBI Entrez Gene Database, 1540)
Set type: biological term
Association: gene-biological term associations from literature-supported statements describing functions of genes
Measurement: association by literature curation

Genes (53):
- AGFG1 (ArfGAP with FG repeats 1)
- AKT1 (AKT serine/threonine kinase 1)
- APEH (acylaminoacyl-peptide hydrolase)
- BIRC2 (baculoviral IAP repeat containing 2)
- BIRC3 (baculoviral IAP repeat containing 3)
- CASP8 (caspase 8)
- CEP192 (centrosomal protein 192)
- CTNNB1 (catenin beta 1)
- CYLD (CYLD lysine 63 deubiquitinase)
- DAG1 (dystroglycan 1)
- GLI1 (GLI family zinc finger 1)
- HDAC6 (histone deacetylase 6)
- HES1 (hes family bHLH transcription factor 1)
- IKBKE (inhibitor of nuclear factor kappa B kinase subunit epsilon)
- IKBKG (inhibitor of nuclear factor kappa B kinase regulatory subunit gamma)
- LEF1 (lymphoid enhancer binding factor 1)
- MALT1 (MALT1 paracaspase)
- MAP2K4 (mitogen-activated protein kinase kinase 4)
- MAPRE1 (microtubule associated protein RP/EB family member 1)
- MIR10B (microRNA 10b)
- MIR181B1 (microRNA 181b-1)
- MIR182 (microRNA 182)
- MIR19A (microRNA 19a)
- MIR21 (microRNA 21)
- MIR362 (microRNA 362)
- MST1 (macrophage stimulating 1)
- NFKB1 (nuclear factor kappa B subunit 1)
- NOD1 (nucleotide binding oligomerization domain containing 1)
- NTRK2 (neurotrophic receptor tyrosine kinase 2)
- NTRK3 (neurotrophic receptor tyrosine kinase 3)
- OPTN (optineurin)
- OTULIN (OTU deubiquitinase with linear linkage specificity)
- PLAG1 (PLAG1 zinc finger)
- PRKN (parkin RBR E3 ubiquitin protein ligase)
- PTCH1 (patched 1)
- PTEN (phosphatase and tensin homolog)
- SMAD7 (SMAD family member 7)
- SMARCE1 (SWI/SNF related BAF chromatin remodeling complex subunit E1)
- SNAI1 (snail family transcriptional repressor 1)
- STAT3 (signal transducer and activator of transcription 3)
- TGFB1 (transforming growth factor beta 1)
- TLR2 (toll like receptor 2)
- TLR7 (toll like receptor 7)
- TNF (tumor necrosis factor)
- TNFAIP3 (TNF alpha induced protein 3)
- TNFSF10 (TNF superfamily member 10)
- TRAIP (TRAF interacting protein)
- TRPA1 (transient receptor potential cation channel subfamily A member 1)
- USP4 (ubiquitin specific peptidase 4)
- WNT3A (Wnt family member 3A)
- WNT9A (Wnt family member 9A)
- WWOX (WW domain containing oxidoreductase)
- ZFHX3 (zinc finger homeobox 3)
